GO0048066 developmental pigmentation
Mus musculus, miEAA, miRWalk GO mature

microRNAs (32):
- mmu-miR-106b-5p
- mmu-miR-10a-5p
- mmu-miR-124-3p
- mmu-miR-136-5p
- mmu-miR-149-5p
- mmu-miR-15a-5p
- mmu-miR-16-5p
- mmu-miR-17-5p
- mmu-miR-181a-1-3p
- mmu-miR-181a-5p
- mmu-miR-190a-5p
- mmu-miR-195a-5p
- mmu-miR-210-3p
- mmu-miR-21a-5p
- mmu-miR-221-3p
- mmu-miR-222-3p
- mmu-miR-24-3p
- mmu-miR-26a-5p
- mmu-miR-29b-3p
- mmu-miR-301b-3p
- mmu-miR-30e-5p
- mmu-miR-340-5p
- mmu-miR-34a-5p
- mmu-miR-34c-5p
- mmu-miR-362-5p
- mmu-miR-449a-5p
- mmu-miR-494-3p
- mmu-miR-497a-5p
- mmu-miR-503-5p
- mmu-miR-541-5p
- mmu-miR-758-3p
- mmu-miR-9-5p
